# Cardiovascular Diseases

Organism: Homo sapiens
Source: miEAA, miRWalk Diseases mature

microRNAs (9):
hsa-miR-1-3p, hsa-miR-144-3p, hsa-miR-29a-3p, hsa-miR-155-5p, hsa-miR-34a-5p, hsa-miR-29b-3p, hsa-miR-27b-3p, hsa-miR-29c-3p, hsa-miR-409-3p
